Anxiety States, Neurotic
Homo sapiens, Enrichr library DisGeNET

Set type: genes associated with a disease
Resource: https://www.disgenet.org

Genes (39):
- NPY (neuropeptide Y)
- MIR34A (microRNA 34a)
- CRHR2 (corticotropin releasing hormone receptor 2)
- CARTPT (CART prepropeptide)
- MDK (midkine)
- EOMES (eomesodermin)
- RAI1 (retinoic acid induced 1)
- DIXDC1 (DIX domain containing 1)
- ADORA2A (adenosine A2a receptor)
- CRP (C-reactive protein)
- CHRNA5 (cholinergic receptor nicotinic alpha 5 subunit)
- MAGI2 (membrane associated guanylate kinase, WW and PDZ domain containing 2)
- NPS (neuropeptide S)
- GABRA2 (gamma-aminobutyric acid type A receptor subunit alpha2)
- NPY1R (neuropeptide Y receptor Y1)
- IFNA2 (interferon alpha 2)
- SLC6A3 (solute carrier family 6 member 3)
- DNMT1 (DNA methyltransferase 1)
- MIF (macrophage migration inhibitory factor)
- MECP2 (methyl-CpG binding protein 2)
- OXT (oxytocin/neurophysin I prepropeptide)
- SHANK1 (SH3 and multiple ankyrin repeat domains 1)
- CHRNB2 (cholinergic receptor nicotinic beta 2 subunit)
- GLO1 (glyoxalase I)
- GRM8 (glutamate metabotropic receptor 8)
- UCN (urocortin)
- FOS (Fos proto-oncogene, AP-1 transcription factor subunit)
- APP (amyloid beta precursor protein)
- HTR7 (5-hydroxytryptamine receptor 7)
- PAM (peptidylglycine alpha-amidating monooxygenase)
- FMR1 (fragile X messenger ribonucleoprotein 1)
- CRH (corticotropin releasing hormone)
- CRHR1 (corticotropin releasing hormone receptor 1)
- DRD2 (dopamine receptor D2)
- TNF (tumor necrosis factor)
- SERPINA1 (serpin family A member 1)
- SLC6A4 (solute carrier family 6 member 4)
- GNB1 (G protein subunit beta 1)
- CNR1 (cannabinoid receptor 1)
